ST Elevation Myocardial Infarction
Homo sapiens, Rat Genome Database disease ontology annotations

A clinical syndrome defined by MYOCARDIAL ISCHEMIA symptoms; persistent elevation in the ST segments of the ELECTROCARDIOGRAM; and release of BIOMARKERS of myocardial NECROSIS (e.g., elevated TROPONIN levels). ST segment elevation in the ECG is often used in determining the treatment protocol (see also NON-ST ELEVATION MYOCARDIAL INFARCTION).

Identifier: DOID:9000740
Synonyms: ST Elevated Myocardial Infarction; STEMI; ST Segment Elevation Myocardial Infarction
Parent terms: is a myocardial infarction
Evidence codes: EXP inferred from experiment; IAGP association of genotype and phenotype; IEP expression pattern; ISO sequence orthology

Genes annotated directly (5):
- ATP5MC2 (ATP synthase membrane subunit c locus 2): severity, IEP PMID:27441480
- ABCB1 (ATP binding cassette subfamily B member 1): treatment, IAGP PMID:25217066
- CCN1 (cellular communication network factor 1): sexual dimorphism, IEP PMID:34597881
- LGALS3 (galectin 3): EXP from CTD PMID:29769800
- MIR208A (microRNA 208a): severity, ISO PMID:32458401
